Organism: Homo sapiens
Source: miEAA, miRTarBase mature

microRNAs (58):
hsa-miR-3202, hsa-let-7f-2-3p, hsa-miR-7155-5p, hsa-miR-6805-3p, hsa-miR-520e-3p, hsa-miR-197-3p, hsa-miR-20b-5p, hsa-miR-4475, hsa-miR-17-5p, hsa-miR-302d-3p, hsa-miR-373-3p, hsa-miR-92b-5p, hsa-miR-4747-5p, hsa-miR-5001-5p, hsa-miR-5196-5p, hsa-miR-6855-5p, hsa-miR-4498, hsa-miR-5787, hsa-miR-483-5p, hsa-miR-5590-3p, hsa-miR-3170, hsa-miR-20a-5p, hsa-miR-142-5p, hsa-miR-6813-5p, hsa-miR-526b-3p,
hsa-miR-4796-3p, hsa-miR-4725-3p, hsa-miR-302a-3p, hsa-miR-302b-3p, hsa-miR-93-5p, hsa-miR-193b-5p, hsa-miR-4731-5p, hsa-miR-106b-5p, hsa-miR-6887-5p, hsa-miR-302c-3p, hsa-miR-4492, hsa-miR-520c-3p, hsa-miR-760, hsa-miR-520b-3p, hsa-miR-762, hsa-miR-1185-1-3p, hsa-miR-519d-3p, hsa-miR-4505, hsa-miR-3609, hsa-miR-372-3p, hsa-miR-7515, hsa-miR-4271, hsa-miR-548ah-5p, hsa-miR-1185-2-3p, hsa-miR-6795-5p,
hsa-miR-520d-3p, hsa-miR-6780b-5p, hsa-miR-520a-3p, hsa-miR-106a-5p, hsa-miR-625-5p, hsa-miR-302e, hsa-miR-423-3p, hsa-miR-5691

microRNA set: FOXJ2
